Organism: Macaca mulatta
Source: Gene Ontology annotations
Aspect: molecular function
Evidence codes: IBA biological aspect of ancestor; IEA electronic annotation; ISS sequence or structural similarity

Genes annotated directly (3):
- BICD1: enables, IEA; IBA
- GAS2L1 (growth arrest specific 2 like 1): enables, IEA; ISS
- GAS2L2 (growth arrest specific 2 like 2): enables, IEA; ISS

Genes annotated directly: enables, IEA (12):
MACF1 GAS2L3 MAP1A BAIAP2 GAS2 MICALL1 DST ADD2 MARK4 BICD2 WIPF1 ANK1

Genes annotated directly: enables, IBA (8):
- AFDN (afadin, adherens junction formation factor)
- ANK2 (ankyrin 2)
- CEP57 (centrosomal protein 57)
- CEP57L1 (centrosomal protein 57 like 1)
- INSC
- SYN1 (synapsin I)
- SYN2 (synapsin II)
- SYN3 (synapsin III)

Further genes annotated to more specific terms (7):
- HIP1R (huntingtin interacting protein 1 related)
- DCTN2 (dynactin subunit 2)
- JUP (junction plakoglobin)
- ACTR1A (actin related protein 1A)
- PALM (paralemmin)
- ACTR1B (actin related protein 1B)
- HIP1 (huntingtin interacting protein 1)

GO term: cytoskeletal adaptor activity
The binding activity of a protein that brings together a cytoskeletal protein (either a microtubule or actin filament, spindle pole body, or protein directly bound to them) and one or more other molecules, permitting them to function in a coordinated way.
Identifier: GO:0008093
Parent terms: is a protein-macromolecule adaptor activity
Child terms with annotated genes: cytoskeletal protein-membrane anchor activity (7)
